Pknox1 (Pbx/knotted 1 homeobox)
Mus musculus, DoRothEA

Confidence scale: A (highest, curated) to E (lowest, predicted from motifs or co-expression)

Confidence C, positive mode of regulation (36):
- 6430548M08Rik (RIKEN cDNA 6430548M08 gene)
- Ap4s1 (adaptor-related protein complex AP-4, sigma 1)
- Arhgap6 (Rho GTPase activating protein 6)
- Astn2 (astrotactin 2)
- Dnm2 (dynamin 2)
- Fam13a (family with sequence similarity 13, member A)
- Fgd6 (FYVE, RhoGEF and PH domain containing 6)
- Galnt2 (polypeptide N-acetylgalactosaminyltransferase 2)
- Galnt2l
- Gatad2a (GATA zinc finger domain containing 2A)
- Hdac4 (histone deacetylase 4)
- Hip1 (huntingtin interacting protein 1)
- Jarid2 (jumonji and AT-rich interaction domain containing 2)
- Lims1 (LIM and senescent cell antigen-like domains 1)
- Lyrm9 (LYR motif containing 9)
- Marchf8 (membrane associated ring-CH-type finger 8)
- Mcc (mutated in colorectal cancers)
- Meis1 (Meis homeobox 1)
- Mical3 (microtubule associated monooxygenase, calponin and LIM domain containing 3)
- Prkcb (protein kinase C, beta)
- Ptpn6 (protein tyrosine phosphatase, non-receptor type 6)
- Rnf220 (ring finger protein 220)
- Rps6kc1 (ribosomal protein S6 kinase C1)
- Septin9 (septin 9)
- Sil1 (SIL1 nucleotide exchange factor)
- Slc25a25 (solute carrier family 25 (mitochondrial carrier, phosphate carrier), member 25)
- Spred2 (sprouty-related EVH1 domain containing 2)
- Sptb (spectrin beta, erythrocytic)
- Tbpl1 (TATA box binding protein-like 1)
- Tcf4 (transcription factor 4)
- Tecr (trans-2,3-enoyl-CoA reductase)
- Thada (thyroid adenoma associated)
- Tns1 (tensin 1)
- Tusc3 (tumor suppressor candidate 3)
- Wnt3 (WNT family member 3)
- Wscd2 (WSC domain containing 2)
